Gene list: Dysmorphism
Species: Homo sapiens
Database: Enrichr library DisGeNET
Set type: genes associated with a disease
Resource: https://www.disgenet.org

Genes (14):
MTHFR, ZIC4, PTPN11, PTF1A, IGF2, ETS1, MMACHC, TGFA, SF3B2, BMP4, FGFR2, NHLH1, ZIC1, TBX22
